# Esophagus_Kimchi05_06genes

Organism: Homo sapiens
Source: GeneSigDB
Tissue: Esophagus
Study organism: Human
Platform: affy_U133A
Source paper: PMID 15833844, Table2b1

Table 2b. Genes down-regulated in Barrett's and adenocarcinomas

Genes (6):
ZNF185, BNIP3, FCER1A, KANK1, CALML3, STN1
